# positive regulation of nucleotide-binding oligomerization domain containing 1 signaling pathway

Organism: Gallus gallus
Source: Gene Ontology annotations
Aspect: biological process
Evidence codes: IEA electronic annotation

Any process that activates or increases the frequency, rate, or extent of the nucleotide-binding oligomerization domain containing 1 (NOD1) pathway.

Genes annotated directly (1):
- SLC15A4 (solute carrier family 15 member 4): involved in, IEA

Identifier: GO:0070430
Synonyms: positive regulation of NOD1 signaling pathway; positive regulation of nucleotide-binding oligomerization domain containing 1 signalling pathway
Parent terms: is a positive regulation of nucleotide-binding domain, leucine rich repeat containing receptor signaling pathway; is a regulation of nucleotide-binding oligomerization domain containing 1 signaling pathway
Regulates: positively regulates nucleotide-binding oligomerization domain containing 1 signaling pathway
